# metallocarboxypeptidase activity (GO:0004181)

Organism: Mus musculus
Source: miEAA, GO Annotations indirect mature

microRNAs (59):
mmu-let-7b-5p mmu-miR-1188-5p mmu-miR-1199-5p mmu-miR-140-5p mmu-miR-148a-3p mmu-miR-148b-3p mmu-miR-152-3p mmu-miR-155-5p mmu-miR-17-5p mmu-miR-185-5p mmu-miR-1903 mmu-miR-1927 mmu-miR-1960 mmu-miR-1964-5p mmu-miR-1970 mmu-miR-214-3p mmu-miR-24-3p mmu-miR-3087-3p mmu-miR-3094-5p mmu-miR-3098-3p mmu-miR-3104-5p mmu-miR-3106-5p mmu-miR-3110-5p mmu-miR-320-3p mmu-miR-324-3p
mmu-miR-324-5p mmu-miR-344d-3p mmu-miR-344e-3p mmu-miR-3471 mmu-miR-3473a mmu-miR-3473b mmu-miR-365-3p mmu-miR-3966 mmu-miR-410-3p mmu-miR-466b-3p mmu-miR-466c-3p mmu-miR-466f-3p mmu-miR-466p-3p mmu-miR-5098 mmu-miR-511-3p mmu-miR-5114 mmu-miR-5123 mmu-miR-5125 mmu-miR-5135 mmu-miR-544-5p mmu-miR-574-5p mmu-miR-599 mmu-miR-683 mmu-miR-713 mmu-miR-741-3p
mmu-miR-743a-3p mmu-miR-743b-3p mmu-miR-761 mmu-miR-762 mmu-miR-7a-5p mmu-miR-7b-5p mmu-miR-876-3p mmu-miR-882 mmu-miR-96-5p
